PLEKHA5 (Homo sapiens): relations recorded in curated interaction databases

PLEKHA5 interacts with ABTB2 (BioGRID) [PMID 33961781]; AFDN (BioGRID) [PMID 34079125]; AGAP1 (IntAct/BioGRID) [PMID 27173435]; ANAPC10 (HPRD) [PMID 16055720]; ANAPC4 (BioGRID) [PMID 35952650]; ANAPC5 (BioGRID) [PMID 35952650]; APBB1 (HPRD) [PMID 16055720]; ARF6 (BioGRID) [PMID 34079125]; ARHGEF2 (BioGRID) [PMID 29089450]; ARHGEF9 (IntAct/BioGRID) [PMID 20936779]; ATN1 (IntAct) [PMID 16713569]; ATXN1 (IntAct) [PMID 16713569]; AURKB (BioGRID) [PMID 23443559]; BLOC1S6 (IntAct/BioGRID) [PMID 20936779]; BMI1 (IntAct) [PMID 34316702]; C11orf52 (BioGRID) [PMID 34079125]; CALM1 (BioGRID) [PMID 33961781]; CALM2 (BioGRID) [PMID 33961781]; CALM3 (BioGRID) [PMID 33961781]; CALML3 (BioGRID) [PMID 33961781]; CAMK2A (BioGRID) [PMID 33961781]; CAMSAP2 (BioGRID) [PMID 34079125]; CAV1 (BioGRID) [PMID 34079125]; CBY1 (IntAct/BioGRID) [PMID 27173435]; CCDC186 (IntAct/BioGRID) [PMID 20936779].
PLEKHA5 interacts with CCDC88B (IntAct/BioGRID) [PMID 20936779]; CCDC92 (IntAct/BioGRID) [PMID 20936779]; CDC16 (BioGRID) [PMID 35952650]; CDC23 (BioGRID) [PMID 35952650]; CDC25B (IntAct/BioGRID) [PMID 27173435]; CDC27 (BioGRID) [PMID 35952650]; CDC42 (BioGRID) [PMID 31871319]; CDH1 (BioGRID) [PMID 25468996]; CDK16 (IntAct/BioGRID) [PMID 27173435]; CEP164 (HPRD) [PMID 16055720]; CEP250 (IntAct/BioGRID) [PMID 20936779]; CEP350 (IntAct/BioGRID) [PMID 20936779]; CFTR (IntAct) [PMID 36012204]; CIAO1 (BioGRID) [PMID 23891004]; CLIP1 (BioGRID) [PMID 34079125]; CLTC (IntAct/BioGRID) [PMID 26496610]; COP1 (BioGRID) [PMID 37689310]; COPB2 (BioGRID) [PMID 35952650]; CTNNA1 (BioGRID) [PMID 34079125, 37381005]; CTNNB1 (BioGRID) [PMID 34079125]; CXADR (BioGRID) [PMID 34079125]; DCLK1 (IntAct/BioGRID) [PMID 27173435]; DCTN1 (IntAct/BioGRID) [PMID 26638075, 34079125]; DCX (BioGRID) [PMID 35952650]; DENND1A (IntAct/BioGRID) [PMID 27173435].
PLEKHA5 interacts with DENND6A (BioGRID) [PMID 34079125]; DES (IntAct/BioGRID) [PMID 20936779]; DIRAS3 (BioGRID) [PMID 34079125]; DNAJC5 (BioGRID) [PMID 33957083]; DVL2 (BioGRID) [PMID 36398662]; DYNLT1 (BioGRID) [PMID 26638075]; DYRK1A (BioGRID) [PMID 30773093]; DYRK2 (IntAct) [PMID 32707033]; EBAG9 (BioGRID) [PMID 34079125]; EGFR (IntAct/BioGRID) [PMID 35384245]; EGLN3 (BioGRID) [PMID 26972000]; EIF4E2 (IntAct/BioGRID) [PMID 27173435]; ELAVL1 (BioGRID) [PMID 19322201]; EPB41L4A (BioGRID) [PMID 34079125]; EPHA1 (IntAct/BioGRID) [PMID 35384245]; EPHA5 (IntAct/BioGRID) [PMID 35384245]; EPHA7 (IntAct/BioGRID) [PMID 35384245]; EPHB2 (IntAct/BioGRID) [PMID 35384245]; EPHB6 (IntAct/BioGRID) [PMID 35384245]; ESR2 (BioGRID) [PMID 29509190]; EVPL (IntAct/BioGRID) [PMID 20936779]; EXTL3 (IntAct/BioGRID) [PMID 20936779]; EZR (BioGRID) [PMID 34079125]; FGFR1 (IntAct/BioGRID) [PMID 35384245]; FGFR4 (IntAct/BioGRID) [PMID 35384245].
PLEKHA5 interacts with FHL2 (BioGRID) [PMID 33961781]; FHL3 (BioGRID) [PMID 26186194, 33961781]; FLOT1 (BioGRID) [PMID 34079125]; FTL (BioGRID) [PMID 33961781]; GAS7 (HPRD) [PMID 16055720]; GIGYF1 (IntAct/BioGRID) [PMID 27173435]; GINM1 (IntAct/BioGRID) [PMID 26186194, 28514442, 33961781]; GJA1 (BioGRID) [PMID 34079125]; GJD3 (BioGRID) [PMID 34079125]; GNB2 (BioGRID) [PMID 37689310]; GSK3A (BioGRID) [PMID 36779422]; GSK3B (BioGRID) [PMID 36779422]; H3-4 (IntAct/BioGRID) [PMID 30021884]; HDAC1 (BioGRID) [PMID 34709266]; HIF1A (IntAct/BioGRID) [PMID 26496610]; HOOK2 (IntAct) [PMID 34882091]; HRAS (BioGRID) [PMID 30442766]; IGF1R (IntAct/BioGRID) [PMID 35384245]; IL17RA (IntAct/BioGRID) [PMID 28514442]; ITCH (HPRD) [PMID 16055720]; KANSL1 (IntAct/BioGRID) [PMID 20936779]; KCNE3 (BioGRID) [PMID 33961781]; KCNJ2 (IntAct) [PMID 32541000]; KCNK3 (IntAct) [PMID 36012204]; KCTD3 (IntAct/BioGRID) [PMID 27173435, 35952650].
PLEKHA5 interacts with KDM1A (BioGRID) [PMID 34709266]; KIAA0753 (IntAct/BioGRID) [PMID 26638075]; KIF11 (IntAct/BioGRID) [PMID 26496610]; KIF13B (IntAct/BioGRID) [PMID 27173435]; KIF2A (BioGRID) [PMID 34079125]; KIF3A (IntAct/BioGRID) [PMID 20936779]; KRAS (BioGRID) [PMID 30442766, 30639242, 34079125]; KRT19 (IntAct/BioGRID) [PMID 20936779]; KRT20 (IntAct/BioGRID) [PMID 20936779]; KRT8 (BioGRID) [PMID 34079125]; KSR1 (IntAct/BioGRID) [PMID 27173435]; KTN1 (IntAct/BioGRID) [PMID 20936779]; LAMB2 (IntAct/BioGRID) [PMID 20936779]; LAMP1 (BioGRID) [PMID 34079125]; LAMTOR1 (BioGRID) [PMID 34079125]; LATS1 (BioGRID) [PMID 34079125]; LATS2 (BioGRID) [PMID 24255178]; LCK (BioGRID) [PMID 34079125]; LIMA1 (IntAct/BioGRID) [PMID 27173435]; LRFN1 (IntAct/BioGRID) [PMID 27173435]; LSM4 (BioGRID/HPRD) [PMID 15231747]; LYN (BioGRID) [PMID 34079125]; LZTS2 (BioGRID) [PMID 29395067]; MAGI1 (IntAct/BioGRID) [PMID 27173435]; MAP4 (BioGRID) [PMID 35271311].
PLEKHA5 interacts with MAP4K2 (BioGRID) [PMID 32640226]; MAPRE1 (BioGRID) [PMID 34079125]; MAPRE3 (BioGRID) [PMID 34079125]; MARCKS (BioGRID) [PMID 34079125]; MAST3 (IntAct/BioGRID) [PMID 27173435]; MAX (IntAct/BioGRID) [PMID 20936779]; METTL6 (BioGRID) [PMID 20936779]; MIB1 (BioGRID) [PMID 31462741]; MRFAP1L1 (BioGRID) [PMID 33961781]; MTCL2 (IntAct/BioGRID) [PMID 20936779]; MYC (BioGRID) [PMID 29467282]; NEDD4 (HPRD) [PMID 16055720]; NRAS (BioGRID) [PMID 30442766]; NTRK3 (IntAct/BioGRID) [PMID 35384245]; OCLN (BioGRID) [PMID 34079125]; PARD3 (BioGRID) [PMID 34079125]; PDZD11 (IntAct/BioGRID) [PMID 25416956, 32296183, 35952650]; PFN1 (BioGRID) [PMID 34079125]; PHF21A (BioGRID) [PMID 34709266]; PHLPP1 (BioGRID) [PMID 33397691]; PIK3CA (IntAct) [PMID 34591642]; PIN1 (HPRD) [PMID 16055720]; PIPSL (BioGRID) [PMID 33961781]; PKHD1 (BioGRID) [PMID 34079125]; PLEC (IntAct/BioGRID) [PMID 20936779].
PLEKHA5 interacts with PLEKHA4 (BioGRID) [PMID 31091453]; PLEKHA6 (IntAct/BioGRID) [PMID 20936779]; PNMA2 (BioGRID) [PMID 33961781]; POC1A (IntAct/BioGRID) [PMID 26638075]; PPM1H (IntAct/BioGRID) [PMID 27173435]; PPP1R13B (IntAct/BioGRID) [PMID 20936779]; PPP2CB (IntAct/BioGRID) [PMID 26496610]; PPP2R1A (IntAct/BioGRID) [PMID 26496610]; PPP2R5A (BioGRID) [PMID 33961781]; PQBP1 (HPRD) [PMID 16055720]; PRKACA (BioGRID) [PMID 33957083]; PROM1 (IntAct/BioGRID) [PMID 20936779]; PRPF40A (HPRD) [PMID 16055720]; RAB11A (BioGRID) [PMID 34079125]; RAB35 (BioGRID) [PMID 34079125]; RAB3IP (IntAct/BioGRID) [PMID 27173435]; RAB4A (BioGRID) [PMID 34079125]; RAB9A (BioGRID) [PMID 34079125]; RAC1 (BioGRID) [PMID 31871319]; RAC2 (BioGRID) [PMID 31871319]; RAC3 (BioGRID) [PMID 31871319]; RBFOX1 (IntAct) [PMID 16713569]; RC3H2 (BioGRID) [PMID 30209976]; RCOR1 (BioGRID) [PMID 34709266]; RHBDF2 (BioGRID) [PMID 31177093].
PLEKHA5 interacts with RHOA (BioGRID) [PMID 31871319]; RHOB (BioGRID) [PMID 31871319, 34079125]; RHOBTB1 (BioGRID) [PMID 31871319]; RHOD (BioGRID) [PMID 31871319]; RHOF (BioGRID) [PMID 31871319]; RHOG (BioGRID) [PMID 31871319]; RHOH (BioGRID) [PMID 31871319]; RHOJ (BioGRID) [PMID 31871319]; RHOQ (BioGRID) [PMID 31871319]; RHOU (BioGRID) [PMID 31871319]; RHOV (BioGRID) [PMID 31871319]; RND1 (BioGRID) [PMID 31871319]; RND2 (BioGRID) [PMID 31871319]; RND3 (BioGRID) [PMID 31871319]; RNF31 (BioGRID) [PMID 27545878]; RNF43 (BioGRID) [PMID 34702444]; RPS14 (BioGRID) [PMID 35952650]; RPS6KA2 (BioGRID) [PMID 31678930]; RTKN (IntAct/BioGRID) [PMID 27173435]; SEC16A (IntAct/BioGRID) [PMID 26496610]; SFN (IntAct/BioGRID) [PMID 36931259]; SH3BP5L (IntAct/BioGRID) [PMID 20936779]; SH3KBP1 (BioGRID) [PMID 19531213]; SH3PXD2A (IntAct/BioGRID) [PMID 27173435]; SHKBP1 (BioGRID) [PMID 35952650].
PLEKHA5 interacts with SIPA1L1 (IntAct/BioGRID) [PMID 27173435]; SLC25A5 (BioGRID) [PMID 35952650]; SMURF1 (HPRD) [PMID 16055720]; SPICE1 (IntAct/BioGRID) [PMID 26638075]; SPTAN1 (IntAct/BioGRID) [PMID 20936779]; SPTBN1 (IntAct/BioGRID) [PMID 20936779]; SRGAP2 (IntAct/BioGRID) [PMID 27173435]; SRPK2 (BioGRID) [PMID 26167880]; SRSF12 (IntAct/BioGRID) [PMID 27173435]; STX4 (BioGRID) [PMID 34079125]; STX6 (BioGRID) [PMID 34079125]; STX7 (BioGRID) [PMID 34079125]; STYK1 (IntAct/BioGRID) [PMID 35384245]; SYDE1 (IntAct/BioGRID) [PMID 27173435]; TCTE1 (IntAct) [PMID 26638075]; TESK2 (IntAct/BioGRID) [PMID 27173435]; TGOLN2 (BioGRID) [PMID 35696571]; TIPARP (BioGRID) [PMID 35439318]; TMEM17 (IntAct/BioGRID) [PMID 26638075]; TNIP2 (BioGRID) [PMID 27609421]; TRIM36 (BioGRID) [PMID 34079125]; TRIM52 (BioGRID) [PMID 33961781]; TRIM67 (BioGRID) [PMID 36215168]; TUBA4A (BioGRID) [PMID 34079125]; UPF1 (BioGRID) [PMID 15231747].
PLEKHA5 interacts with VCL (BioGRID) [PMID 34079125]; VIM (BioGRID) [PMID 34079125]; VIRMA (BioGRID) [PMID 29507755]; VPS33B (BioGRID) [PMID 29778605]; WBP4 (HPRD) [PMID 16055720]; WDR82 (BioGRID) [PMID 37689310]; WWOX (HPRD) [PMID 16055720]; XPO1 (BioGRID) [PMID 26673895]; YWHAB (IntAct/BioGRID) [PMID 24255178, 35271311, 36931259]; YWHAE (IntAct/BioGRID) [PMID 35271311, 36931259]; YWHAG (IntAct/BioGRID/HPRD) [PMID 15324660, 28514442, 33961781, 35271311, 36931259]; YWHAH (IntAct/BioGRID) [PMID 28514442, 33961781, 35271311, 36931259]; YWHAQ (IntAct/BioGRID) [PMID 36931259]; YWHAZ (IntAct/BioGRID) [PMID 35271311, 36931259]; ZBTB21 (IntAct/BioGRID) [PMID 27173435]; ZFPL1 (BioGRID) [PMID 34079125]; ZNF638 (IntAct/BioGRID) [PMID 27173435]; ZNRD2 (IntAct/BioGRID) [PMID 28514442, 33961781]; ZRANB1 (BioGRID) [PMID 35944360]; ZYX (BioGRID) [PMID 34079125].